Relations of Homo sapiens COX5B in MSigDB transcription factor motif sets, through Pathway Commons

COX5B has its expression controlled by ELK1; ESRRA; SF1.